Organism: Homo sapiens
Source: Harmonizome dataset GO Biological Process Annotations 2015
Set type: biological process

Genes (9):
ADM, ANGPT1, ARHGAP35, PDE2A, PDE3A, PTPRJ, RAMP2, SLIT2, TJP1

Gene list: negative regulation of vascular permeability
Any process that reduces the extent to which blood vessels can be pervaded by fluid. (Gene Ontology, GO_0043116)
Link: http://amigo.geneontology.org/amigo/term/GO:0043116
